# resistance to chemicals: increased (halothane)

Organism: Saccharomyces cerevisiae S288C
Source: Saccharomyces Genome Database phenotype annotations

Genes whose perturbation gives this phenotype (1):
- BUL1 (ubiquitin-ubiquitin ligase BUL1): null, classical genetics PMID:10567550

Parent terms: is a resistance to chemicals: increased
